Organism: Drosophila melanogaster
Source: Alliance of Genome Resources curated wild-type expression

Genes expressed here (1):
- fru (fruitless): (adult stage, in situ reporter) PMID:38295797

Structure: adult fruitless dMS5 neuron
Adult fruitless neuron with its cell body located at the junction between the dorsal mesothoracic and metathoracic neuromeres, very close dMS4 (Yu et al., 2010). It projects medially towards the midline and turns anteriorly (Yu et al., 2010). Arborization is found in the mesothoracic neuromere (Yu et al., 2010). There is one of these cells per hemisphere and it is cholinergic (Lillvis et al., 2024).
Identifier: FBbt:00111101
Synonyms: fru-dMS5
Parent terms: is a mesothoracic neuron; is a fruitless expressing neuron; is a adult cholinergic neuron; is a adult VNC neuron
